# radial spoke head 2

Organism: Rattus norvegicus
Source: Gene Ontology annotations
Aspect: cellular component
Evidence codes: ISO sequence orthology

The portion of the radial spoke 2 that is orthogonal to the elongated stalk and which projects towards the central pair of microtubules within the ciliary axoneme.

Genes annotated directly (1):
- Rsph4a (radial spoke head component 4A): part of, ISO

Identifier: GO:0120337
Synonyms: radial spokehead 2
Parent terms: is a radial spoke head; part of radial spoke 2
